microRNA set: PRDM5
Species: Homo sapiens
Database: miEAA, TransmiR Transcription factors precursor

microRNAs (8):
- hsa-mir-4270
- hsa-mir-326
- hsa-mir-4485
- hsa-mir-12126
- hsa-mir-4488
- hsa-mir-12136
- hsa-mir-12118
- hsa-mir-3616
